Disease: nephronophthisis 14
Species: Drosophila melanogaster
Database: Alliance of Genome Resources disease annotations
Description: A nephronophthisis that has material basis in homozygous mutation in the ZNF423 gene on chromosome 16q12.1.
Identifier: DOID:0111122
Synonyms: NPHP14
Parent terms: is a Joubert syndrome; is a nephronophthisis
Evidence codes: IEA electronic annotation

Associated genes (1):
- L (Lobe): implicated via orthology, IEA based on ZNF423 (Hsa)
